# RP11-2B6.3

Organism: Homo sapiens
Source: miEAA, NPInter precursor

microRNAs (3):
hsa-mir-150, hsa-mir-6766, hsa-mir-6838
